AMOT (Homo sapiens): relations recorded in MSigDB transcription factor motif sets

AMOT has its expression controlled by CDX2; EGR4; FOXO4; GATA1; GATA2; GATA4; HOXA9; HSF1; MAF; MAZ; MEIS1; NR3C1; PAX4; PGR; REPIN1; SP1; TCF3; TFAP4.